Organism: Danio rerio
Source: FishEnrichr library GO Biological Process GeneRIF Predicted zscore
Set type: genes predicted for the term from their co-expression with genes already linked to it

Genes (81):
adgra2, alcama, and2, aplnra, ascl1a, barx1, cdh2, cdh5, cdkn1ca, cdon, cemip2, crabp2a, crabp2b, ddit3, dhfr, diras1b, dlx1a, dlx2a, dlx3b, dlx5a, dusp6, ednraa, efnb2b, egfl7, eif1axb,
epha4a, ephb4b, etsrp, ewsr1a, foxc1a, frem1b, gar1, gas6, gata2a, gbx2, gli2a, hes1, hmcn2, hoxd4a, id1, itga8, jam3b, kif3a, klf6a, mdka, meox1, naca, net1, pax9, pbx4,
pin1, plod1a, prdm5, ptgs2a, ptmab, qkia, rasl11b, rpl22, rpl36, rps19, sec31a, selenoh, sfrp5, shhb, slit3, smad1, smo, sox11a, sox4a, sox5, sox7, tbx2a, tbx2b, trpv4, uqcrb,
vap, wnt5b, yap1, ybx1, zbtb16a, zeb1b

Set: positive regulation of cartilage development (GO:0061036)
